Regulation Of Postsynaptic Specialization Assembly (GO:0099150) BP
Homo sapiens, Enrichr library SynGO 2024

Set type: genes with a curated synaptic location or function
Resource: https://www.syngoportal.org/

Genes (9):
NPTXR, ARHGEF9, EEF1A1, GAP43, WNT5A, ABL1, EEF1A2, NRXN1, SPTBN2
